MIP (Homo sapiens): relations recorded in curated interaction databases

MIP interacts with AMIGO1 (IntAct) [PMID 32296183]; AQP9 (IntAct/BioGRID) [PMID 32296183]; ATP6V0B (IntAct/BioGRID) [PMID 32296183]; ATP6V0D2 (BioGRID) [PMID 33961781]; CALM1 (BioGRID/HPRD) [PMID 1790714, 2487274]; CALM2 (BioGRID/HPRD) [PMID 1790714, 2487274]; CALM3 (BioGRID/HPRD) [PMID 1790714, 2487274]; CD40 (IntAct/BioGRID) [PMID 32296183]; CISD2 (IntAct/BioGRID) [PMID 32296183]; CLDN5 (IntAct/BioGRID) [PMID 32296183]; CRYAA (BioGRID/HPRD) [PMID 8910261, 18004741]; CRYAB (BioGRID) [PMID 18004741]; CRYBB2 (BioGRID) [PMID 18004741]; CRYGC (BioGRID) [PMID 18004741]; ERGIC3 (IntAct/BioGRID) [PMID 32296183]; ERVFRD-1 (IntAct/BioGRID) [PMID 32296183]; FAM209A (IntAct/BioGRID) [PMID 32296183]; FCGR2A (IntAct/BioGRID) [PMID 32296183]; FKBP1A (IntAct) [PMID 32814053]; FOXA2 (HPRD) [PMID 12642491]; GJA3 (HPRD) [PMID 9664032]; GJA8 (HPRD) [PMID 9664032]; GJB5 (IntAct/BioGRID) [PMID 32296183]; GOLM1 (IntAct/BioGRID) [PMID 32296183]; GPX8 (IntAct/BioGRID) [PMID 32296183].
MIP interacts with HSPA2 (IntAct) [PMID 32814053]; KCNJ6 (IntAct/BioGRID) [PMID 32296183]; LHFPL5 (IntAct/BioGRID) [PMID 32296183]; LMNA (BioGRID) [PMID 24623722]; LRP10 (IntAct) [PMID 32296183]; LRRC4C (IntAct/BioGRID) [PMID 32296183]; MFF (IntAct/BioGRID) [PMID 32296183]; MGST3 (IntAct/BioGRID) [PMID 32296183]; MRM3 (IntAct/BioGRID) [PMID 32296183]; MRPS18B (IntAct/BioGRID) [PMID 32296183]; MUC1 (IntAct/BioGRID) [PMID 32296183]; PDZK1IP1 (IntAct/BioGRID) [PMID 32296183]; PRKACA (HPRD) [PMID 2176601]; RELL2 (IntAct/BioGRID) [PMID 32296183]; S100A7 (BioGRID) [PMID 33961781]; S100A7A (BioGRID) [PMID 33961781]; SAR1A (IntAct/BioGRID) [PMID 32296183]; SEC62 (BioGRID) [PMID 33961781]; SERPINB3 (BioGRID) [PMID 33961781]; SERPINB4 (BioGRID) [PMID 33961781]; SGPL1 (IntAct/BioGRID) [PMID 32296183]; SLC14A1 (IntAct/BioGRID) [PMID 32296183]; SLC18A1 (IntAct/BioGRID) [PMID 32296183]; SRC (BioGRID) [PMID 33961781]; SSMEM1 (IntAct/BioGRID) [PMID 32296183].
MIP interacts with STX1A (IntAct/BioGRID) [PMID 32296183]; STX2 (IntAct/BioGRID) [PMID 32296183]; SYAP1 (IntAct/BioGRID) [PMID 32296183]; SYT1 (IntAct/BioGRID) [PMID 32296183]; SYT2 (IntAct/BioGRID) [PMID 32296183]; TM4SF18 (IntAct) [PMID 32296183]; TMEM139 (IntAct/BioGRID) [PMID 32296183]; TMEM154 (IntAct/BioGRID) [PMID 32296183]; TMEM52B (IntAct/BioGRID) [PMID 32296183]; TMX2 (IntAct/BioGRID) [PMID 32296183]; ZFPL1 (IntAct/BioGRID) [PMID 32296183].